MTRNR2L1
Homo sapiens, miEAA, miRTarBase mature

microRNAs (50):
- hsa-miR-127-5p
- hsa-miR-1288-5p
- hsa-miR-1296-5p
- hsa-miR-1470
- hsa-miR-155-5p
- hsa-miR-219b-5p
- hsa-miR-28-3p
- hsa-miR-2861
- hsa-miR-2909
- hsa-miR-3117-3p
- hsa-miR-3130-3p
- hsa-miR-3151-3p
- hsa-miR-3169
- hsa-miR-376c-3p
- hsa-miR-378j
- hsa-miR-382-5p
- hsa-miR-3912-3p
- hsa-miR-431-3p
- hsa-miR-4330
- hsa-miR-4446-5p
- hsa-miR-4490
- hsa-miR-450b-3p
- hsa-miR-4512
- hsa-miR-4539
- hsa-miR-4667-3p
- hsa-miR-4680-5p
- hsa-miR-4755-5p
- hsa-miR-4759
- hsa-miR-4774-5p
- hsa-miR-490-3p
- hsa-miR-495-3p
- hsa-miR-5006-3p
- hsa-miR-5089-5p
- hsa-miR-5100
- hsa-miR-5187-5p
- hsa-miR-541-5p
- hsa-miR-5688
- hsa-miR-569
- hsa-miR-619-3p
- hsa-miR-633
- hsa-miR-640
- hsa-miR-642a-5p
- hsa-miR-6513-5p
- hsa-miR-6728-5p
- hsa-miR-6839-5p
- hsa-miR-6895-5p
- hsa-miR-7160-3p
- hsa-miR-767-5p
- hsa-miR-769-3p
- hsa-miR-8083
